Pathway: Proximal tubule transporters
Species: Rattus norvegicus
Database: Wikipathways, Enrichment Map gene sets
Identifier: WP3881

Genes (47):
- Slc7a6 (solute carrier family 7 member 6)
- Slc13a1 (solute carrier family 13 member 1)
- Slc7a9 (solute carrier family 7 member 9)
- Atp1a1 (ATPase Na+/K+ transporting subunit alpha 1)
- Atp6v0a1 (ATPase H+ transporting V0 subunit a1)
- Nherf1 (NHERF family PDZ scaffold protein 1)
- Atp6v0d1 (ATPase H+ transporting V0 subunit D1)
- Atp6v1d (ATPase H+ transporting V1 subunit D)
- Slc22a5 (solute carrier family 22 member 5)
- Fxyd4 (FXYD domain-containing ion transport regulator 4)
- Slc9a8 (solute carrier family 9 member A8)
- Atp6v1e1 (ATPase H+ transporting V1 subunit E1)
- Atp6v1h (ATPase H+ transporting V1 subunit H)
- Slc22a6 (solute carrier family 22 member 6)
- Slc34a2 (solute carrier family 34 member 2)
- Ca14 (carbonic anhydrase 14)
- Atp6v0c (ATPase H+ transporting V0 subunit C)
- Slc7a7 (solute carrier family 7 member 7)
- Atp6v0a2 (ATPase H+ transporting V0 subunit a2)
- Tctn2 (tectonic family member 2)
- Slc13a3 (solute carrier family 13 member 3)
- Slc26a1 (solute carrier family 26 member 1)
- Atp6v0e2 (ATPase, H+ transporting V0 subunit e2)
- Slc7a8 (solute carrier family 7 member 8)
- Atp6v1g1 (ATPase H+ transporting V1 subunit G1)
- Dnah10 (dynein, axonemal, heavy chain 10)
- Ca4 (carbonic anhydrase 4)
- Slc1a1 (solute carrier family 1 member 1)
- Slc4a4 (solute carrier family 4 member 4)
- Slc9a3 (solute carrier family 9 member A3)
- Atp6v1g3 (ATPase H+ transporting V1 subunit G3)
- Slc38a7 (solute carrier family 38, member 7)
- Atp1b1 (ATPase Na+/K+ transporting subunit beta 1)
- Slc34a1 (solute carrier family 34 member 1)
- Slc6a19 (solute carrier family 6 member 19)
- Slc16a10 (solute carrier family 16 member 10)
- Nherf2 (NHERF family PDZ scaffold protein 2)
- Atp6v1b1 (ATPase H+ transporting V1 subunit B1)
- Slc22a8 (solute carrier family 22 member 8)
- Ca15 (carbonic anhydrase 15)
- Atp6v1b2 (ATPase H+ transporting V1 subunit B2)
- Ca7 (carbonic anhydrase 7)
- Ca2 (carbonic anhydrase 2)
- Slc20a2 (solute carrier family 20 member 2)
- Slc13a2 (solute carrier family 13 member 2)
- Atp6v0d2 (ATPase H+ transporting V0 subunit D2)
- Atp6v1a (ATPase H+ transporting V1 subunit A)
